Organism: Homo sapiens
Source: Rat Genome Database disease ontology annotations
Evidence codes: ISO sequence orthology

Genes annotated directly (3):
- IL2RB (interleukin 2 receptor subunit beta): ameliorates, ISO PMID:21301182
- IL33 (interleukin 33): treatment, ISO PMID:25912172
- MIR146A (microRNA 146a): exacerbates, ISO PMID:25024218

Further genes annotated to more specific terms (86):
ABO, ACTR3, AGER, AICDA, ALB, ALDH1A2, BUD31, CCL11, CD1D, CD274, CD40, CD86, CLEC4M, CTLA4, CTSB, CYP1A1, CYP2A6, FAS, FASLG, FOXP1, GLUD1, HBA2, HBB, HLA-DPA1, HLA-DQA1,
HLA-DQB1, HLA-DRB1, IFNG, IGF2, IHH, IL10, IL13, IL17A, IL17F, IL18, IL1R1, IL2, IL22, IL3, IL33R, IL4, IL5, IL6, KRT18, LTA, MAG, MAP3K8, MBP, MIR192, MIR223,
MOBP, MPO, MUC13, MUC17, MUC2, MUC3A, MUC4, MUC5AC, NFKB1, NFKB2, NOS2, OLIG2, PDCD1, PIK3R1, PLAU, PRDX1, PRG2, RASSF1, SERPINF1, SERPINH1, SLC17A8, SLC6A4, SOD1, STAT6, STING1,
TF, TFF2, TIMD4, TIMP3, TLR2, TLR4, TLR9, TNF, TNFRSF1A, TREM1, TSLP

Disease: parasitic helminthiasis infectious disease
A parasitic infectious disease that occurs when part of the body is infested with parasitic worms such as cestodes, nematodes and trematodes.
Identifier: DOID:883
Synonyms: helminthiases; helminthiasis; helminth infection; helminthosis; nematomorpha infection; nematomorpha infections
Parent terms: is a parasitic infectious disease
Child terms with annotated genes: hymenolepiasis (2); trichostrongyloidiasis (1); clonorchiasis (4); echinococcosis (15); Central Nervous System Helminthiasis (7); Intestinal Helminthiasis (10); Nematode Infections (43); Trematode Infections (37); Animal Helminthiasis (4); Cestode Infections (16)
